FOXJ1 (Homo sapiens): relations recorded in MSigDB transcription factor motif sets

FOXJ1 controls expression of ABCA1; ABCA6; ACACA; ACP6; ADA; ADAM11; ADAMTS14; ADGRB3; ADTRP; ALDH9A1; ANGPT2; ANGPTL1; ANKRD11; ANKRD28; ANKS1B; AP1G2; AQP5; ARFGEF1; ARHGEF2; ARID1B; ARPP21; ARRB2; ARTN; ASIC1; ASIC2.
FOXJ1 controls expression of ASPA; ASXL1; ATF7IP; ATOH1; ATOH8; ATP1B4; ATP2A2; ATXN7L1; ATXN7L2; AZI2; BAMBI; BCL11B; BCL6; BCLAF3; BCOR; BDH1; BDNF; BEND6; BEX2; BLID; BMP5; BMP7; BOK; BRCA2; BRIP1.
FOXJ1 controls expression of BUB3; C12orf57; C1QTNF3; C1QTNF6; C4BPA; C7orf33; CACNA1D; CACNG2; CADM1; CADM2; CALD1; CAST; CBX6; CCN1; CCND1; CD36; CD68; CDAN1; CDH10; CDK11A; CDK11B; CELF4; CHCHD7; CHD1; CHD6.
FOXJ1 controls expression of CHN2; CHST8; CILK1; CIMAP1C; CITED2; CLDN8; CLN5; CLVS1; CNBP; CNMD; CNPPD1; CNTNAP4; COL10A1; COL13A1; CPEB3; CPEB4; CPNE1; CREB5; CRH; CRIM1; CRY2; CSMD3; CTDSPL2; CUTA; CXCL2.
FOXJ1 controls expression of CXXC5; CYP26A1; CYP26B1; DMD; DNAJB12; DOCK3; DPP10; DRD3; DRG1; DTNA; DUSP1; EBF2; EFNA1; EGR2; EIF4E; EIF4G1; ELAVL2; ELF1; ELOVL6; EMSY; EMX2; EN1; ENPEP; ENPP2; EPB41L3.
FOXJ1 controls expression of EPHB1; ESRRG; ETV1; ETV5; EVL; FBXO11; FBXO36; FEZF2; FGF13; FGF14; FGF17; FHL2; FLI1; FLRT3; FOSB; FOXA2; FOXD3; FOXJ3; FOXN3; FOXP2; FRMD4A; FRMPD1; FSTL1; FUT11; FZD10.
FOXJ1 controls expression of GABARAPL1; GABRE; GATA6; GDPD3; GFRA1; GNAZ; GNL2; GNRHR; GOLGA1; GPR142; GPR18; GPR85; GPX1; GRB7; GRHL1; GRIK2; GRIK3; GRM3; GSC; GSX1; GTF2A1; H2AZ2; H3-3B; HAND2; HCAR2.
FOXJ1 controls expression of HCAR3; HESX1; HEXIM1; HMCN1; HMGN2; HMGN3; HOXA10; HOXA11; HOXA3; HOXA4; HOXA6; HOXA9; HOXB3; HOXB4; HOXB7; HOXB8; HOXB9; HOXC12; HOXC4; HOXD4; HR; HSF2; HSPA2; HTN1; HTR1B.
FOXJ1 controls expression of IBSP; ID1; ID2; ID4; IDH1; IFNA10; IFNA17; IGFBP1; IGSF9B; IKZF3; IL10; IL1RL1; IMPDH1; IMPDH2; ING3; INHBA; INMT; INPP5K; INSM1; IP6K2; IQGAP3; IRF4; IRS1; IRS4; ITGA3.
FOXJ1 controls expression of ITGB6; ITGBL1; ITPKB; JPT2; JUP; KCNA4; KCNG3; KCNH6; KCNQ5; KCTD12; KCTD15; KIF21A; KIRREL3; KIRREL3-AS3; KLF12; KLF3; KLF3-AS1; KLF7; KLHL3; KRT84; KRTAP17-1; KTN1; LASP1; LBX1; LCP2.
FOXJ1 controls expression of LENG9; LGI1; LHX9; LIN37; LINC00114; LINC00474; LINC03122; LMO3; LMO4; LNPK; LRRC3B; LTA; LUC7L; LYPD1; LYST; MAB21L2; MACROH2A1; MAFF; MAGI1; MAML2; MAP3K3; MAP4K4; MAPK10; MARCHF5; MARCKS.
FOXJ1 controls expression of MASP1; MCC; MCTS1; MEF2C; MESP1; MGLL; MIDEAS; MINDY1; MITF; MLLT3; MRI1; MSI2; MSL3; MYL1; MYLIP; MYO10; MYO1E; MYOCD; NALCN; NAV3; NCAM1; NCDN; NCOA5; NDRG1; NECAB3.
FOXJ1 controls expression of NEDD4; NEO1; NEUROD2; NFE2L3; NFIA; NFIB; NFIX; NFKBIE; NIN; NIPBL; NKAIN2; NKAPP1; NKD1; NLGN3; NMNAT2; NOSTRIN; NOVA1; NPAS3; NPVF; NR1D1; NR2F1; NR2F2; NR4A1; NR6A1; NRAS.
FOXJ1 controls expression of NREP; NRG1; NRK; NRXN3; NSD3; NSG2; NTF3; NTN1; NTRK3; NUDT11; OMG; OPA3; ORC4; OTX2; P2RY10; PAIP2; PALMD; PAQR9; PARP8; PBX1; PCDH17; PDCD4; PDGFRA; PDLIM3; PDZRN4.
FOXJ1 controls expression of PELI2; PF4; PGM2; PHEX; PHOX2B; PHTF2; PIK3C2A; PLAG1; PLPP3; PMCH; POGZ; POU2F1; POU3F2; PPARG; PPARGC1A; PPFIA2; PPP1CB; PPP1R2B; PPP2R2B; PRDM1; PRIMA1; PRKACB; PRKAG1; PRMT3; PRMT8.
FOXJ1 controls expression of PRR34; PRX; PURA; RABL6; RAD21; RALGPS2; RASD1; RBFOX1; RBM39; RBP3; REEP4; REPS2; RETREG2; RFTN2; RGL2; RIPK4; RNF146; RORA; RPS6KB1; RRP36; RTL3; RTL9; RUNX1; RUNX1T1; SCAMP1.
FOXJ1 controls expression of SCG3; SCHIP1; SCN2A; SCNN1G; SCRG1; SCUBE3; SDK2; SEMA3A; SGK1; SH3BGRL3; SIM1; SIN3A; SLC10A7; SLC16A6; SLC35C2; SLC35D1; SLC39A8; SLC44A1; SLC6A14; SLIT3; SLITRK2; SMAD1; SMARCA2; SNCAIP; SNCB.
FOXJ1 controls expression of SNTB2; SNW1; SOX1; SOX2; SOX3; SPHKAP; SPON1; SSC4D; SSH3; STAG2; STAP1; STARD13; STX16; STX5; SUMO1; SUPT4H1; SYNE4; SYT4; SYT6; SYTL2; TACSTD2; TBCC; TBX3; TCF4; TCF7L2.
FOXJ1 controls expression of TCP11L2; TEAD1; TENT4B; TFAP4; TFEC; TFR2; TGIF1; TIMM8A; TJP1; TLE3; TLR1; TLX3; TMOD4; TNF; TNR; TOB1; TOM1L2; TP63; TPPP3; TRIM8; TSHZ2; TSPAN13; TSPAN17; TSPYL2; TSPYL4.
FOXJ1 controls expression of TSSK2; TWIST1; TXNDC12; UBE2H; UBE3A; UBR1; UNC13D; URI1; USP3; VIS1; VPS13B; WBP1L; WFDC10A; WFDC9; WNT2; WNT5A; WWC2-AS2; XPO4; XPO7; YES1; ZBTB18; ZBTB37; ZFYVE1; ZHX2; ZIC3.
FOXJ1 controls expression of ZIC5; ZKSCAN5; ZMYND8; ZNF423.